CHRNA7
Homo sapiens, Harmonizome dataset Pathway Commons Protein-Protein Interactions

cholinergic receptor, nicotinic, alpha 7 (neuronal). The nicotinic acetylcholine receptors (nAChRs) are members of a superfamily of ligand-gated ion channels that mediate fast signal transmission at synapses. The nAChRs are thought to be hetero-pentamers composed of homologous subunits. The proposed structure for each subunit is a conserved N-terminal extracellular domain followed by three conserved transmembrane domains, a variable cytoplasmic loop, a fourth conserved transmembrane domain, and a short C-terminal extracellular region. The protein encoded by this gene forms a homo-oligomeric channel, displays marked permeability to calcium ions and is a major component of brain nicotinic receptors that are blocked by, and highly sensitive to, alpha-bungarotoxin. Once this receptor binds acetylcholine, it undergoes an extensive change in conformation that affects all subunits and leads to opening of an ion-conducting channel across the plasma membrane. This gene is located in a region identified as a major susceptibility locus for juvenile myoclonic epilepsy and a chromosomal location involved in the genetic transmission of schizophrenia. An evolutionarily recent partial duplication event in this region results in a hybrid containing sequence from this gene and a novel FAM7A gene. Alternative splicing results in multiple transcript variants. [provided by RefSeq, Feb 2012] (NCBI Entrez Gene Database, 1139)

Link: http://www.ncbi.nlm.nih.gov/gene/1139
Set type: interacting protein
Association: protein-protein associations from low-throughput or high-throughput protein-protein interaction data
Measurement: association by data aggregation

Genes (25):
ADCY6 APP ATXN1 CACNA1C CACNA1D CACNA1F CACNA1S CACNB1 CACNB2 FYN MAPK1 MAPK10 MAPK11 MAPK12 MAPK13 MAPK14 MAPK15 MAPK3 MAPK4 MAPK6 MAPK7 MAPK8 MAPK9 PIK3R1 SRC
